MNS1 (Homo sapiens): relations recorded in curated interaction databases

MNS1 interacts with AATF (IntAct) [PMID 32296183]; ACTG1 (BioGRID) [PMID 35271311]; CCDC93 (BioGRID) [PMID 26344197]; CCND3 (IntAct/BioGRID) [PMID 32296183]; CDR2 (IntAct/BioGRID) [PMID 32296183]; CEP63 (IntAct/BioGRID) [PMID 32296183]; CHAT (IntAct) [PMID 32814053]; DDX39A (BioGRID) [PMID 32393512]; DISC1 (IntAct/BioGRID) [PMID 32296183]; EP400 (IntAct/BioGRID) [PMID 32296183]; EWSR1 (IntAct/BioGRID/HPRD) [PMID 16189514]; FAM9B (BioGRID) [PMID 33961781]; FCHSD2 (IntAct/BioGRID) [PMID 32296183]; GIGYF1 (IntAct/BioGRID) [PMID 32296183]; HRAS (IntAct) [PMID 32814053]; HSF1 (IntAct/BioGRID) [PMID 27173435]; IQCB1 (IntAct/BioGRID) [PMID 32296183]; KANK2 (IntAct) [PMID 32296183]; KDM1A (IntAct/BioGRID) [PMID 23455924]; KIAA0753 (IntAct/BioGRID) [PMID 32296183]; KRT34 (IntAct/BioGRID) [PMID 32296183]; KRT75 (IntAct/BioGRID) [PMID 32296183]; MSN (BioGRID) [PMID 35271311]; MTDH (IntAct/BioGRID) [PMID 30021884]; PICK1 (IntAct/BioGRID) [PMID 32296183].
MNS1 interacts with RAB28 (IntAct/BioGRID) [PMID 27173435]; RSPH14 (IntAct/BioGRID) [PMID 32296183]; SNX32 (IntAct/BioGRID) [PMID 32296183]; STMN3 (IntAct/BioGRID) [PMID 32296183]; SURF6 (IntAct/BioGRID) [PMID 30021884]; THOC7 (IntAct/BioGRID) [PMID 32296183]; TNNI1 (IntAct/BioGRID) [PMID 32296183]; TNNI2 (IntAct/BioGRID) [PMID 32296183]; TRIM54 (IntAct/BioGRID) [PMID 32296183]; TTC23 (IntAct) [PMID 32296183]; TXLNB (IntAct/BioGRID) [PMID 32296183]; UBE2N (IntAct/BioGRID) [PMID 27173435]; UPF1 (BioGRID) [PMID 35271311]; USHBP1 (IntAct/BioGRID) [PMID 32296183]; ZGPAT (IntAct) [PMID 32296183]; ZMYND12 (IntAct/BioGRID) [PMID 32296183].